negative regulation of cell motility
Homo sapiens, Harmonizome dataset GO Biological Process Annotations 2023

Any process that stops, prevents, or reduces the frequency, rate or extent of cell motility. (Gene Ontology, GO_2000146)

Link: http://amigo.geneontology.org/amigo/term/GO_2000146
Set type: biological process
Association: gene-biological process associations from curated gene annotations
Measurement: association by literature curation

Genes (134):
ACVRL1 ADAM15 ADARB1 ADIPOQ ADORA3 ALOX15B AMH ARHGAP4 ARID2 ARID4A ARID4B ARPIN BMP10 BRMS1 BRMS1L BST2 CCDC125 CD74 CDH1 CDH11 CHRD CITED2 CLDN19 CLDN3 CLDN5
CLIC4 CRK CX3CL1 CYP1B1 DACH1 DAG1 DLG5 DNAI3 DPEP1 DPYSL3 DRD2 DUSP10 DUSP22 DUSP3 DYNLL1 EMILIN1 EMILIN2 ENG EPHA1 EPHA4 EPPK1 FBLN1 FLCN FOXO3 FRMD5
FUZ GATA3 GTPBP4 HDAC1 HDAC2 IFITM1 IGFBP5 ING1 ING2 JAG1 KANK1 KRT16 LDLRAD4 LIMCH1 MAGI2 MAPK15 MCTP1 MIA3 MITF MMRN2 NAV3 NEDD9 NF1 NF2 NGFR
NKX2-1 NOG OGT PIN1 PIP5KL1 PLXNB3 PODN PTEN PTPRJ PTPRK PTPRT PTPRU RAP2A RAP2B RAP2C RBBP4 RBBP7 RECK RHOB RNF20 RNF41 ROBO1 SAP30 SAP30L SCAI
SERPINE1 SF3B3 SF3B4 SFRP1 SFRP2 SHH SIN3A SIN3B SINHCAF SLIT2 SLURP1 SMAD7 SPINT2 SPOCK3 SRGAP1 SRGAP3 STC1 STK24 STK26 SUDS3 SULF1 TACSTD2 TBX5 TCAF1 TET1
THY1 TMEFF2 TMIGD3 TP53INP1 TPM1 VCL WAS WNT11 ZMYND8
